aluminum lactate
Homo sapiens, Harmonizome dataset CTD Gene-Chemical Interactions

Link: http://ctdbase.org/detail.go?type=chem&acc=C104223
Set type: chemical
Association: gene-chemical associations by manual literature curation
Measurement: association by literature curation

Genes (16):
- GLUL (glutamate-ammonia ligase)
- CHAT (choline O-acetyltransferase)
- GSR (glutathione-disulfide reductase)
- TNF (tumor necrosis factor)
- IL1A (interleukin 1 alpha)
- CAT (catalase)
- ACHE (acetylcholinesterase (Yt blood group))
- TP53 (tumor protein p53)
- GFAP (glial fibrillary acidic protein)
- PPARGC1A (PPARG coactivator 1 alpha)
- TFAM (transcription factor A, mitochondrial)
- CCND1 (cyclin D1)
- AQP2 (aquaporin 2)
- CS (citrate synthase)
- MT-CO1 (mitochondrially encoded cytochrome c oxidase I)
- GJA1 (gap junction protein alpha 1)
